KLHL40 (Homo sapiens): relations recorded in curated interaction databases

KLHL40 interacts with ABLIM1 (IntAct/BioGRID) [PMID 28514442, 33961781]; AHNAK (BioGRID) [PMID 24960163]; ASMTL (IntAct/BioGRID) [PMID 28514442, 33961781]; ATF1 (BioGRID) [PMID 25192599]; BRCA2 (BioGRID) [PMID 33961781]; CBX4 (IntAct/BioGRID) [PMID 28514442, 33961781]; CC2D1B (BioGRID) [PMID 24960163]; CEP85L (IntAct/BioGRID) [PMID 28514442, 33961781]; CEP97 (BioGRID) [PMID 30404837]; CKAP5 (IntAct/BioGRID) [PMID 28514442, 33961781]; DUSP11 (IntAct/BioGRID) [PMID 28514442, 33961781]; FBXL9P (BioGRID) [PMID 25416956]; FSD2 (IntAct/BioGRID) [PMID 32296183]; FUS (BioGRID) [PMID 25192599]; GNL1 (IntAct/BioGRID) [PMID 28514442, 33961781]; KIF2C (IntAct/BioGRID) [PMID 28514442, 33961781]; KLHL41 (IntAct/BioGRID) [PMID 28514442, 33961781]; LMOD3 (BioGRID) [PMID 24960163]; LRIF1 (IntAct/BioGRID) [PMID 28514442, 33961781]; MARCHF7 (BioGRID) [PMID 33961781]; MCM10 (IntAct/BioGRID) [PMID 28514442, 32296183, 33961781]; MCM8 (IntAct/BioGRID) [PMID 28514442, 33961781]; MGA (IntAct/BioGRID) [PMID 28514442, 33961781]; NEB (BioGRID) [PMID 24960163, 30986853]; NFRKB (IntAct/BioGRID) [PMID 28514442].
KLHL40 interacts with NRAP (BioGRID) [PMID 30986853]; PER1 (IntAct/BioGRID) [PMID 28514442, 33961781]; PKP2 (IntAct/BioGRID) [PMID 28514442]; PML (IntAct/BioGRID) [PMID 28514442, 33961781]; PPHLN1 (IntAct/BioGRID) [PMID 28514442, 33961781]; PTBP3 (IntAct) [PMID 22575643]; PUSL1 (IntAct/BioGRID) [PMID 28514442, 33961781]; REL (IntAct/BioGRID) [PMID 25416956]; SAXO1 (IntAct/BioGRID) [PMID 32296183]; SLAIN1 (IntAct/BioGRID) [PMID 28514442, 33961781]; SPAG9 (IntAct/BioGRID) [PMID 28514442]; SPMIP4 (IntAct/BioGRID) [PMID 25416956, 31515488]; TASOR (IntAct/BioGRID) [PMID 28514442, 33961781]; TASOR2 (IntAct/BioGRID) [PMID 25416956, 32296183]; TBC1D2B (IntAct/BioGRID) [PMID 28514442, 33961781]; TYW1 (IntAct/BioGRID) [PMID 28514442, 33961781]; VDAC1 (BioGRID) [PMID 24960163]; WDR76 (BioGRID) [PMID 33961781]; ZBED1 (IntAct/BioGRID) [PMID 25416956]; ZBTB5 (IntAct/BioGRID) [PMID 28514442, 33961781]; ZNF106 (IntAct/BioGRID) [PMID 28514442, 33961781]; ZNF219 (IntAct/BioGRID) [PMID 28514442, 33961781]; ZNF451 (BioGRID) [PMID 32296183]; ZNF746 (IntAct/BioGRID) [PMID 28514442, 33961781]; ZNF81 (IntAct/BioGRID) [PMID 28514442, 33961781].
KLHL40 interacts with ZNF92 (IntAct/BioGRID) [PMID 28514442, 33961781].
KLHL40 is in a complex with CUL3 (IntAct) [PMID 14681455, 24959344, 25940086, 29249570, 37432316]; RBX1 (IntAct) [PMID 14681455, 24959344, 25940086, 29249570, 37432316].